Keratinocyte:Skin
Homo sapiens, Enrichr library CellMarker Augmented 2021

Set type: marker genes of a cell type
Resource: http://biocc.hrbmu.edu.cn/CellMarker/

Genes (9):
KRT19, CD44, KRT8, SPRR2A, TFRC, KRT14, ITGB1, ITGA6, KRT5
